Organism: Arabidopsis thaliana
Source: Gene Ontology annotations
Aspect: biological process
Evidence codes: IBA biological aspect of ancestor; IDA direct assay; IEA electronic annotation; IMP mutant phenotype; TAS traceable author statement

Genes annotated directly (11):
- CSN5A (COP9 signalosome 5A): acts upstream of or within, TAS PMID:12724534; IMP PMID:17307927
- FUS6 (COP9 signalosome complex subunit 1): acts upstream of or within, TAS PMID:11854419; IMP PMID:17307927 | involved in, IBA
- CSN6B (COP9 signalosome subunit 6B): acts upstream of or within, TAS PMID:9707402 | involved in, IEA
- COP9 (COP9 signalosome, subunit CSN8): acts upstream of or within, TAS PMID:14570571; IMP PMID:17307927 | involved in, IEA
- FUS5 (Proteasome component (PCI) domain protein): acts upstream of or within, IMP PMID:17307927 | involved in, IBA
- FUS12 (proteasome family protein): acts upstream of or within, IMP PMID:17307927 | involved in, IBA
- AT3G12850 (COP9 signalosome complex-related / CSN complex-like protein): involved in, IBA
- COP8 (Proteasome component (PCI) domain protein): acts upstream of or within, IMP PMID:17307927
- COP13 (Proteasome component (PCI) domain protein): acts upstream of or within, IMP PMID:17307927
- CSN6A (COP9 signalosome subunit 6A): involved in, IEA
- AT5G60190 (Cysteine proteinases superfamily protein): involved in, IBA

Shown not to apply (1):
- AMSH3 (associated molecule with the SH3 domain of STAM 3): involved in, IDA PMID:20543027

GO term: protein deneddylation
The removal of a ubiquitin-like protein of the NEDD8 type from a protein.
Identifier: GO:0000338
Parent terms: is a protein modification by small protein removal
